Organism: Homo sapiens
Source: Enrichr library Rummagene transcription factors
Set type: gene sets mined from supplementary tables of open-access papers
Resource: https://rummagene.com/

Genes (83):
ABL1, AFF4, AGO2, AKT1, ARID3A, ARNT, ATXN7, BAZ1B, BAZ2A, BIRC8, BRD4, CARM1, CBFA2T2, CCNT1, CREB1, CREBBP, CREBZF, CSNK2A1, CSNK2A2, CSNK2A3, CTBP1, CTNNB1, DCP1A, DCP2, DDX17,
ELAVL1, EP300, FOXO3, GSK3B, HCFC1, HDAC2, ING1, ING2, KAT6A, KMT2A, MAML1, MAML3, MAPK14, MDM2, MECP2, MLLT1, MXD1, NCOA2, NCOA3, NCOR1, NSD1, PHF21A, PIAS1, PML, PRRC2A,
RARA, RB1, RBFOX2, RBM14, RBM14-RBM4, RELA, RERE, SERTAD2, SF3A1, SF3A2, SIN3A, SIRT1, SKI, SKIL, SMAD2, SMAD4, SMARCC2, SMURF1, SP1, SPEN, SRF, TAF1, TAF1L, TAF4, TCF3,
TRRAP, UBC, UBTF, USP22, WDR5, XIAP, YY1, ZC3H18

Gene set: PMC6815046-13073 2019 678 MOESM3 ESM.xlsx-MECP2-Unnamed 0 MECP2
Study: PMC6815046
